Organism: Canis lupus familiaris
Source: Gene Ontology annotations
Aspect: biological process
Evidence codes: IEA electronic annotation

Genes annotated directly (2):
- SLC1A3 (solute carrier family 1 member 3): involved in, IEA
- SLC1A1 (solute carrier family 1 member 1): involved in, IEA

GO term: D-aspartate import across plasma membrane
The directed import of D-aspartate from the extracellular region across the plasma membrane and into the cytosol.
Identifier: GO:0070779
Synonyms: D-aspartate import into cell; D-aspartate uptake
Parent terms: is a D-aspartate transmembrane transport; is a amino acid import across plasma membrane
